Organism: Xenopus tropicalis
Source: Gene Ontology annotations
Aspect: biological process
Evidence codes: IBA biological aspect of ancestor; ISS sequence or structural similarity

Genes annotated directly (2):
- nsun4 (NOP2/Sun RNA methyltransferase 4): acts upstream of or within, ISS
- c1qbp (complement component 1, q subcomponent binding protein): involved in, IBA

Further genes annotated to more specific terms (1):
pnpt1

GO term: mitochondrial RNA catabolic process
The chemical reactions and pathways resulting in the breakdown of RNA transcribed from the mitochondrial genome and occurring in the mitochondrion.
Identifier: GO:0000957
Parent terms: is a mitochondrial RNA metabolic process; is a RNA catabolic process
Child terms with annotated genes: mitochondrial mRNA catabolic process (1)
